Organism: Homo sapiens
Source: Harmonizome dataset GAD Gene-Disease Associations
Set type: disease
Association: gene-disease associations curated from genetic association studies
Measurement: genetic association by data aggregation from genome-wide association and other genetic association studies

Genes (18):
ADRA2A, CALY, DBH, DRD1, DRD2, DRD4, DRD5, HTR1B, MAOA, NET1, NR4A2, SLC6A2, SLC6A3, SLC6A4, SNAP25, SYP, TPH1, TPH2

Gene set: attention deficit hyperactivity disorder
A behavior disorder originating in childhood in which the essential features are signs of developmentally inappropriate inattention, impulsivity, and hyperactivity. Although most individuals have symptoms of both inattention and hyperactivity-impulsivity, one or the other pattern may be predominant. The disorder is more frequent in males than females. Onset is in childhood. Symptoms often attenuate during late adolescence although a minority experience the full complement of symptoms into mid-adulthood. (From DSM-IV) (Experimental Factor Ontology, EFO_0003888)
